Organism: Homo sapiens
Source: Harmonizome dataset NURSA Protein Complexes
Set type: protein complex
Association: protein-protein complex associations by identification of protein in complex recovered using IP-MS
Measurement: protein complex by immuno-precipitation followed by mass spectrometry

Genes (57):
- H2AC8 (H2A clustered histone 8)
- HSPA6 (heat shock protein family A (Hsp70) member 6)
- TARDBP (TAR DNA binding protein)
- RFC4 (replication factor C subunit 4)
- MATR3 (matrin 3)
- RUVBL1 (RuvB like AAA ATPase 1)
- TUBB (tubulin beta class I)
- DNM2 (dynamin 2)
- HRNR (hornerin)
- EEF1A2 (eukaryotic translation elongation factor 1 alpha 2)
- TUBB4B (tubulin beta 4B class IVb)
- PCBP2 (poly(rC) binding protein 2)
- ACTC1 (actin alpha cardiac muscle 1)
- PTBP1 (polypyrimidine tract binding protein 1)
- NOLC1 (nucleolar and coiled-body phosphoprotein 1)
- FHL3 (four and a half LIM domains 3)
- TRIM21 (tripartite motif containing 21)
- CDC5L (cell division cycle 5 like)
- TUBA3E (tubulin alpha 3e)
- HNRNPM (heterogeneous nuclear ribonucleoprotein M)
- RPL27 (ribosomal protein L27)
- DNM3 (dynamin 3)
- AFG1L (AFG1 like ATPase)
- EXOSC2 (exosome component 2)
- PLOD3 (procollagen-lysine,2-oxoglutarate 5-dioxygenase 3)
- DLST (dihydrolipoamide S-succinyltransferase)
- RACGAP1 (Rac GTPase activating protein 1)
- RIF1 (replication timing regulatory factor 1)
- DDX5 (DEAD-box helicase 5)
- EIF2S1 (eukaryotic translation initiation factor 2 subunit alpha)
- HSPD1 (heat shock protein family D (Hsp60) member 1)
- EEF1G (eukaryotic translation elongation factor 1 gamma)
- RPS18 (ribosomal protein S18)
- RPL19 (ribosomal protein L19)
- EEF1A1 (eukaryotic translation elongation factor 1 alpha 1)
- S100A9 (S100 calcium binding protein A9)
- PARP1 (poly(ADP-ribose) polymerase 1)
- SNRPE (small nuclear ribonucleoprotein polypeptide E)
- HSPA9 (heat shock protein family A (Hsp70) member 9)
- PCBP1 (poly(rC) binding protein 1)
- NUMA1 (nuclear mitotic apparatus protein 1)
- LMNA (lamin A/C)
- TCOF1 (treacle ribosome biogenesis factor 1)
- HSPA1L (heat shock protein family A (Hsp70) member 1 like)
- HSPA5 (heat shock protein family A (Hsp70) member 5)
- HSPA8 (heat shock protein family A (Hsp70) member 8)
- VIM (vimentin)
- ACTB (actin beta)
- HSPA1B (heat shock protein family A (Hsp70) member 1B)
- RPS14 (ribosomal protein S14)
- PNO1 (partner of NOB1 homolog)
- PPP1R12A (protein phosphatase 1 regulatory subunit 12A)
- ACTL6A (actin like 6A)
- ZNF292 (zinc finger protein 292)
- SHANK1 (SH3 and multiple ankyrin repeat domains 1)
- KPNB1 (karyopherin subunit beta 1)
- B3GLCT (beta 3-glucosyltransferase)

Gene list: BL3688 (PRMT5)
